PMC9763427-41598 2022 24790 MOESM4 ESM.xlsx-Down cAMP And Up Antigest-Unnamed 3
Homo sapiens, Enrichr library Rummagene signatures

Study: PMC9763427
Set type: gene sets mined from supplementary tables of open-access papers
Resource: https://rummagene.com/

Labelled up (303):
SH3RF3 GPAM TPM1 ADAM33 SNCAIP SLC6A6 SH3BP4 WWC2 CORO1C SENP6 ITGB3 UTRN MPDZ CGNL1 ARHGEF12 SDC3 STC2 FNBP1L PXN CLEC16A GREB1 SLC38A1 MAPK6 RAD21 ITGB1
TRIO TRAF5 ANKRD6 TF KANK4 GAB1 NQO1 MYO1D COL3A1 SFRP2 FST GADD45G TGFB3 SYNC TNFRSF19 PRSS23 TOX COPRS ADM LDB2 HMOX1 ATP6V0A1 ARHGAP10 LDLR MB21D2
SERPINB8 PPP2CB CDK8 SLC1A4 ZNF704 PLS3 DVL1 HDAC7 CHST15 NEXN AZIN1 XIAP CNBP SPSB1 HEPHL1 CALD1 CRIM1 MUC1 TRMT1L TJP2 UACA MYO1C LIFR CCDC9B ROS1
SAMD11 DOCK4 GLS LIMS2 FYN MTURN MIMS2 AMOTL2 PHLDB1 TSC22D2 CCN2 RIC1 LMO7 PRIMA1 SAMD4A KLF11 VCL IGF1R PTX3 NPPB PMEPA1 DBF4 MAN2A2 ACTR3 FHL1
ERBB2 MED13L NTN4 STK38L DIP2C DPYSL3 ITGB5 PIAS3 SPECC1 SHOX2 WASF3 CNNM2 RIPOR2 LHFPL4 TLE1 SERPINE1 CDK14 EIF5 SOX4 BNC1 SYTL2 CDC42EP1 ABLIM1 EHD1 DDAH1
DVL1P1 MAP1B INSIG1 TCF7L1 ANKRD28 TIAM2 TRIB3 CAVIN1 ANXA2P2 VGLL2 MYH11 ACVR2A ATP2B1 CYP1A1 TXNRD1 ADAM17 NES AP1S2 ASPN CKAP2 ANKRD1 AHNAK TGFB2 PLEKHG1 ZBTB10
SNX9 SLMAP ITGA9 ATP8B1 TNIK SACS MRAS PLAU ANXA2 RIOX2 COL8A1 UNC13B MAP1A FRMD6 ACSL3 TRAM2 PIEZO2 LAMA3 ERBIN ANGPT1 MME HECTD1 GPSM2 CBLB LHFPL6
FLNB EEF2K SMARCC1 CERT1 COL11A1 CCDC88A IRX3 RND3 USP47 RARA CLIC4 RCSD1 CAMK2D IFNGR1 ARHGAP42 VAV3 FGF5 SCN8A UST TACC2 SMARCA2 SYNE1 SSBP2 ANTXR2 MFHAS1
TMEM131L ARHGAP31 KLF5 FLNC SOBP ZYX CLIP1 TUBA4A CAP2 OSBPL1A YWHAH CILK1 ARL4C PTPN22 EMP1 MACF1 MET SWAP70 JCAD SCYL2 DYRK2 HSPB8 CAMK2A DSEL ACTA1
FBXO11 JAG1 RSPO1 MICAL3 SPATS2L COBLL1 RHOBTB1 SNAI2 TLN1 NAV3 GALNT1 HDAC5 SQLE AKAP13 WWTR1 FNDC3B SERTAD4 HIF1A MSC LOXL1 SUN2 WSB1 OGN SPTBN1 NCKAP1
ZEB2 MNMIP1 GHR VGLL3 SEMA3C PER3 NEDD9 ITGA6 SH3BP5 DST RGS3 ILK DOCK10 NIBAN1 FLRT3 GOLGA7 NAE1 BIRC8 DAB2 CYP2J2 PRKCI SCRN1 TJP1 KCTD15 PLXNA2
WWC1 HDAC9 ADA COL16A1 IL17RD BMF FSTL1 NCK2 NECTIN3 FLT1 AFDN TRAK1 MYH9 BICC1 PTH1R NACC2 TMTC2 SVEP1 GADD45B HTR1D HIPK2 TAGLN YES1 TGFB1I1 TNS1
KDM5B ZEB1 PPP1R3B
